Organism: Danio rerio
Source: Gene Ontology annotations
Aspect: biological process
Evidence codes: IBA biological aspect of ancestor

Genes annotated directly: involved in, IBA (5):
ptpn23b, vps36, ptpn23a, vps25, snf8

GO term: protein transport to vacuole involved in ubiquitin-dependent protein catabolic process via the multivesicular body sorting pathway
The process of directing proteins towards the vacuole that contributes to protein catabolism via the multivesicular body (MVB) pathway.
Identifier: GO:0043328
Synonyms: protein targeting to vacuole during ubiquitin-dependent protein breakdown via the MVB pathway; protein targeting to vacuole during ubiquitin-dependent protein degradation via the MVB pathway; protein vacuolar targeting during ubiquitin-dependent protein catabolic process via the MVB pathway; protein vacuolar targeting during ubiquitin-dependent protein catabolism via the MVB pathway; protein-vacuolar targeting during ubiquitin-dependent protein breakdown via the MVB pathway; protein-vacuolar targeting during ubiquitin-dependent protein degradation via the MVB pathway
Parent terms: is a intracellular protein transport; is a late endosome to vacuole transport via multivesicular body sorting pathway; is a protein localization to vacuole; is a establishment of protein localization to vacuole; part of ubiquitin-dependent protein catabolic process via the multivesicular body sorting pathway
